Organism: Saccharomyces cerevisiae S288C
Source: Alliance of Genome Resources disease annotations
Evidence codes: IEA electronic annotation

Associated genes (2):
- RPL21A (60S ribosomal protein eL21 RPL21A): implicated via orthology, IEA based on RPL21 (Hsa)
- RPL21B (60S ribosomal protein eL21 RPL21B): implicated via orthology, IEA based on RPL21 (Hsa)

Disease: hypotrichosis 12
A hypotrichosis that has material basis in a autosomal dominant mutation of the RPL21 gene on chromosome 13q12.2.
Identifier: DOID:0110709
Synonyms: hypotrichosis type 12; HYPT12
Parent terms: is a autosomal dominant disease; is a hypotrichosis
